Organism: Aspergillus nidulans FGSC A4
Source: Gene Ontology annotations
Aspect: molecular function
Evidence codes: IBA biological aspect of ancestor; IEA electronic annotation

Genes annotated directly (3):
- exo70: enables, IEA
- pfy1 (profilin): enables, IEA
- uncA (kinesin-3 motor protein uncA): enables, IEA

Genes annotated directly: enables, IBA (6):
- ANIA_00462 (GTP-Rho binding exocyst subunit SEC3)
- ANIA_06304 (Sin1 family protein)
- ANIA_05224 (ENTH domain protein)
- ANIA_01462 (cytoskeletal protein-binding protein SLA1)
- ANIA_00837 (putative gelsolin repeat protein)
- sho1 (osmosensor SHO1)

GO term: phosphatidylinositol-4,5-bisphosphate binding
Binding to phosphatidylinositol-4,5-bisphosphate, a derivative of phosphatidylinositol in which the inositol ring is phosphorylated at the 4' and 5' positions.
Identifier: GO:0005546
Synonyms: 1-phosphatidyl-1D-myo-inositol 4,5-bisphosphate binding; phosphatidylinositol 4,5-bisphosphate binding; PtdIns(4,5)P2 binding
Parent terms: is a phosphatidylinositol phosphate binding; is a phosphatidylinositol bisphosphate binding
